Set: H3K9me3_iPS DF 19.11
Species: Homo sapiens
Database: Harmonizome dataset Roadmap Epigenomics Histone Modification Site Profiles
Set type: histone modification site profile
Association: gene-histone modification site profile associations by modification of histone near gene in cell or tissue
Measurement: histone DNA-binding by ChIP-seq

Genes (1594):
AAK1, AARSD1, ABCA2, ABCA3, ABCC10, ABCC4, ABCC8, ABCD1, ABCF3, ABCG8, ABHD12, ABLIM2, ABLIM3, ACACA, ACAD11, ACADM, ACAP1, ACAP2, ACAP3, ACLY, ACOT7, ACRBP, ACSL1, ACTL6B, ACVR2B,
ADAM15, ADAMTS20, ADAMTS8, ADCY1, ADCY5, ADCY8, ADK, ADO, ADRA1D, ADRB1, ADSL, AFAP1, AFAP1L2, AFDN-DT, AFG2B, AFG3L2, AIFM2, AIRE, AJUBA, AK5, AKAP1, AKAP12, AKR7L, ALAS1, ALDH1A3,
ALK, ALKBH4, AMD1, AMDHD1, AMIGO1, ANKH, ANKHD1, ANKHD1-EIF4EBP3, ANKRD10, ANKRD12, ANKRD16, ANKRD18B, ANKRD27, ANKRD33B, ANKRD34B, ANKRD37, ANKRD42, ANPEP, AP1B1P1, AP2A2, AP3M1, AP4M1, APBB1, APBB2, APCDD1,
APIP, APOB, ARFGAP3, ARHGAP22, ARHGAP23, ARHGAP29, ARHGEF12, ARHGEF17, ARHGEF2, ARHGEF7, ARL15, ARL3, ARL4C, ARMH4, ARPC4, ARPC4-TTLL3, ARPP19, ARRDC1-AS1, ARTN, ASAP3, ASB7, ASF1B, ASIC3, ASMTL-AS1, ASPDH,
ASPSCR1, ATG2B, ATMIN, ATP5PB, ATP6V0D1, ATP8A1, ATP8B1, ATPAF1, ATRAID, ATRNL1, AVPI1, B3GNT2, B4GALNT2, B4GALT1, B4GALT6, B9D2, BACH2, BANP, BASP1, BATF3, BCAP31, BCL2L11, BCR, BDNF-AS, BEAN1,
BEGAIN, BEND3, BEST4, BHLHE23, BHMT2, BIRC6, BIRC7, BMP1, BMP2K, BMP6, BNC1, BOC, BOLA3, BOLL, BPIFA2, BPIFB6, BRD9, BRF1, BRPF1, BRSK2, BRWD1, BTBD1, BTBD19, BTG1, BUD31,
C10orf53, C10orf88, C11ORF48, C12orf56, C14orf132, C14orf180, C15orf40, C16orf90, C18orf32, C19orf44, C19orf73, C1orf50, C1QA, C2CD4B, C6orf120, C9orf50, CACNA1D, CACNG5, CACTIN, CALML4, CALR3, CAMK1D, CAMK2B, CAMSAP1, CAMTA2,
CANT1, CAPZB, CARMIL1, CARMIL3, CARNMT1, CATSPER4, CBARP, CBFA2T2, CBX3, CBY3, CCBE1, CCDC144A, CCDC159, CCDC166, CCDC185, CCDC27, CCDC3, CCDC78, CCDC87, CCND3, CCNE1, CCNE2, CCNJ, CCNJL, CCS,
CCSER1, CCT7, CD164, CD300LB, CD300LF, CD4, CD58, CDC14A, CDC27, CDC37, CDC42BPB, CDC42EP3, CDCA4, CDH11, CDH12, CDK13, CDK9, CDKN2A, CDKN2B-AS1, CDRT15P3, CDS1, CDYL2, CEBPB, CEBPZ, CECR3,
CELSR1, CEMIP2, CENPT, CEP131, CEP57, CERS3, CFAP100, CFAP144P1, CFAP20, CFAP43, CGAS, CHD5, CHID1, CHKA, CHN2, CHRD, CHST8, CHSY3, CIAO3, CIBAR1, CIBAR1-DT, CIC, CIDEA, CIMAP1A, CIRBP,
CIRBP-AS1, CKAP5, CLASRP, CLDN11, CLDN23, CLEC10A, CLEC2L, CLIC4, CLIC6, CLIP4, CLTB, CMTM2, CMTM4, CMTM5, CMTM7, CNIH2, CNPY2, CNRIP1, CNTD1, COL24A1, COL27A1, COL4A3, COL4A4, COMP, CPEB1,
CPNE1, CPNE2, CPNE5, CPXM1, CRACR2A, CRELD1, CRIM1, CRIP1, CRKL, CRTC3, CSE1L, CSPG5, CSRP1, CST13P, CTBP1, CTBP1-DT, CTSB, CTSC, CTSD, CUL4A, CWH43, CYB5D2, CYB5R1, CYFIP1, CYP2F1,
CYP39A1, CYP4F12, CYP8B1, DAB1, DACT1, DACT2, DALRD3, DAZAP2, DBH, DBIL5P, DCAF17, DCAF4L1, DCAF4L2, DCAF5, DCAF7, DCLK1, DDB2, DDOST, DDX11L10, DDX11L2, DDX55, DEFB119, DEFB123, DEFB124, DENND4B,
DEPP1, DGKE, DGKG, DHX40, DIABLO, DIO1, DIO3OS, DIPK1A, DIRAS1, DISC1, DISP3, DLG1, DLGAP1, DLX1, DLX3, DMAC2, DMGDH, DMRT1, DMRTA2, DMRTC2, DMXL2, DNAAF1, DNAAF2, DNAAF3, DNAAF9,
DNAH11, DNAJA4, DOCK10, DOCK4, DOCK9, DOK5, DPF3, DPYSL5, DR1, DRAXIN, DRD1, DSCR9, DSP, DSTNP2, DTX3, DUOXA1, DUSP1, DUSP14, DYRK1A, EARS2, ECM1, EEF1A1, EGR3, EGR4, EHMT1,
EID2B, EIF2AK2, EIF3I, EIF4E2, EIF4G2, EIF5A2, ELL3, ELOVL2, ELOVL6, EME2, EMILIN2, EML3, ENAH, ENC1, ENOX1, EPB41L4B, EPC2, EPHA5, ERICH5, ERLIN2, ESYT2, ETS2, F2R, FADS2, FAM120B,
FAM131C, FAM153CP, FAM162B, FAM184B, FAM201A, FAM215A, FAM217B, FAM76B, FAM89A, FANCA, FANCD2, FANCG, FARP1, FASN, FAT4, FBH1, FBLL1, FBN2, FBXL18, FBXL20, FBXL21P, FBXO31, FBXO32, FBXO39, FBXO9,
FBXW9, FCGBP, FCHO2, FCHSD2, FCRLB, FDFT1, FEM1B, FEZ1, FEZF1, FGD6, FGF2, FGF4, FHOD3, FKBP10, FKBP9, FLJ22184, FLJ33534, FLJ36000, FLJ42393, FOLH1, FOXD2, FOXD3, FOXG1, FOXM1, FOXO3,
FOXP2, FOXQ1, FRG1, FRG1BP, FRRS1L, FSCN3, FUT2BP, FUT4, FZD5, FZD7, GABBR2, GABPB1-IT1, GABRA2, GALK1, GALNT10, GALNT12, GALNT17, GALNT2, GALNT4, GALNTL6, GAN, GAPDH, GATAD2A, GBGT1, GBX2,
GCH1, GDF6, GDF7, GDNF, GEMIN4, GEMIN8P4, GET4, GFOD1, GGACT, GINS2, GIPC1, GJA3, GJB6, GJC1, GJD3, GLCE, GLP1R, GLT8D1, GMEB2, GMPS, GNA13, GNG7, GNPDA1, GNPNAT1, GOLGA1,
GOLGA4, GP9, GPAA1, GPR135, GPR152, GPR176, GPR20, GPR26, GPR3, GPR31, GPR37, GPR50, GREB1L, GREM1, GREP1, GRIN2C, GRK4, GRM7, GRM8, GSC2, GSG1L, GSPT1, GSX2, GTF2H5, GTF2IRD1,
GTF3C5, GUCA1A, GUSBP10, GZF1, H1-0, H2AC16, HAAO, HAUS2, HCG4, HCN4, HDHD5-AS1, HEATR3, HECTD1, HES7, HEXD, HHIP, HIGD1A, HIRA, HMGA2, HNF1B, HNRNPA0, HNRNPA2B1, HNRNPK, HNRNPU, HNRNPUL2,
HNRNPUL2-BSCL2, HOMER2, HOTTIP, HOXA13, HOXA4, HOXD12, HOXD13, HOXD9, HPCA, HPDL, HROB, HS3ST3A1, HS3ST4, HSDL1, HSF2BP, HSF5, HSP90AA1, HSP90AB1, HSP90B1, HSPA12A, HSPA12B, HSPA14, HSPA2, ICAM5, IDI2-AS1,
IFI30, IFITM1, IFT122, IFT140, IFT25, IGF2, IGF2BP1, IGFALS, IGFBP5, IGFBP6, IGFBPL1, IL16, IL17B, IL17RC, IL27RA, IL4R, INA, INMT, INMT-MINDY4, INPP4B, INPP5E, INTS14, IPO7, IQSEC1, IRF1,
IRF2BP2, IRF2BPL, IRF8, IRS1, IRX5, ISCA1, ISCU, ISM2, ITGA8, ITGA9, ITGB1BP1, ITGB5, ITGB8, ITPK1, JAK2, JMJD6, KANK1, KANK4, KCNA1, KCNB1, KCNG3, KCNJ10, KCNJ3, KCNK13, KCNK15,
KCNQ5, KCTD12, KCTD13, KCTD15, KDM2A, KDM4C, KDR, KHDRBS1, KHDRBS2, KHDRBS3, KIAA0232, KIAA1191, KIAA1217, KIAA1328, KIF13A, KIF26B, KIRREL2, KIT, KL, KLF13, KLF2, KLF4, KLHDC3, KLHL1, KLHL11,
KLK2, KRABD3, KRT72, KRT80, KRTAP10-1, KRTAP11-1, KRTAP12-3, KRTAP19-1, LAG3, LAMB1, LAT, LCE1A, LCE2A, LCE6A, LCN12, LCN15, LGI4, LHFPL2, LHFPL3, LHX4, LIMCH1, LIN7C, LINC00028, LINC00221, LINC00336,
LINC00473, LINC01465, LINS1, LNPEP, LOC100129518, LOC100130849, LOC100131564, LOC100131655, LOC100132111, LOC100132352, LOC100132356, LOC100268168, LOC100287042, LOC100506023, LOC100506384, LOC100506469, LOC100506730, LOC100630918, LOC145783, LOC284023, LOC284395, LOC285889, LOC375196, LOC389332, LOC440461,
LOC441666, LOC644189, LOC644554, LOC644936, LOC646903, LOC646938, LOC649330, LOC728392, LOC728730, LOC728743, LOC729506, LOC90834, LONRF1, LOXL1, LPCAT1, LRBA, LRCH1, LRIG1, LRP11, LRP2, LRRC1, LRRC4, LRRC42, LRRC57, LRRC8C,
LRRK1, LRRN4CL, LRWD1, LSM11, LSM14B, LSP1, LSS, LTBR, LVRN, LY6K, LYAR, LYN, LYPD5, LZIC, MAB21L4, MACROD1, MAGI2, MAGI2-AS3, MAK, MAMDC4, MAMLD1, MANF, MAP1LC3B, MAP2K1, MAP3K5,
MAP4K3, MAP7D2, MAPKAPK5, MARK3, MAT2A, MBD6, MBLAC1, MCCC2, MCFD2, MCM5, MCM7, MCRIP1, MCTP1, MDH2, MEA1, MEF2D, MEGF11, MEGF9, MEIOC, MEMO1, MEOX2, MERTK, MEST, METTL23, MEX3C,
MFAP2, MFSD2B, MGME1, MGST3, MIA-RAB4B, MICAL3, MIF4GD, MIMS1, MINAR1, MIR10B, MIR1197, MIR1229, MIR1257, MIR129-2, MIR139, MIR153-1, MIR1539, MIR181D, MIR1909, MIR193A, MIR196A2, MIR218-2, MIR219A2, MIR219B, MIR26A2,
MIR2861, MIR299, MIR3125, MIR3147, MIR323A, MIR33A, MIR3613, MIR3614, MIR3652, MIR3663, MIR3689F, MIR369, MIR376A1, MIR376B, MIR380, MIR3909, MIR3960, MIR410, MIR4251, MIR4304, MIR4313, MIR4327, MIR4417, MIR4429, MIR4505,
MIR4515, MIR4532, MIR4641, MIR4649, MIR4651, MIR4733, MIR4761, MIR4793, MIR497HG, MIR519B, MIR593, MIR631, MIR654, MIR662, MIR760, MIR877, MIR885, MIXL1, MLEC, MLLT6, MMP28, MMS19, MNT, MOB2, MOB4,
MOCS3, MOSMO, MOXD1, MPC1, MPDU1, MPPED1, MPPED2, MRFAP1, MRGPRF, MRI1, MRPL57, MRPL9, MRPS34, MSANTD2, MSRB3, MT1E, MT1JP, MT3, MTARC1, MTFMT, MTHFS, MTMR10, MTOR, MTR, MUC12,
MUC5B, MVD, MXD1, MXD3, MYH10, MYO1H, MYO5A, MYOD1, MYOM2, MZT2A, NAAA, NACC1, NANOS1, NANP, NAPSB, NARS1, NAT8B, NAV1, NAXD, NBEAL2, NCOA6, NCOR2, NDC1, NDUFA10, NDUFA6,
NDUFAF7, NDUFB10, NDUFC2, NDUFC2-KCTD14, NDUFV3, NEFL, NEFM, NEUROG2, NFAT5, NFE2L3, NHLRC3, NID2, NKAIN1, NKAIN3, NKD2, NKX2-3, NKX3-1, NLGN2, NLRP11, NMNAT2, NOA1, NOG, NOL4, NOL7, NOM1,
NOP14, NOP9, NOX5, NOXO1, NPAS2, NPHS1, NPM2, NPW, NR2E3, NR2F6, NRBP2, NRG1, NRG3, NSD3, NSUN7, NT5C1A, NTHL1, NUDC, NUDT19, NUP50, NUP58, NUTF2, NXPE3, OAZ3, OLIG1,
ONECUT1, OPN4, OPRK1, OR1K1, OR2G6, OR2L3, OR2T11, OR4S1, OR4X1, OR5D18, OS9, OSBPL6, OTOP3, OXCT1, OXER1, P2RX1, P2RX4, P2RX5, P2RX5-TAX1BP3, P3H1, P3H4, PACS2, PACSIN3, PAK6-AS1, PAOX,
PAPOLA, PAQR7, PAQR9, PARD3, PASD1, PAX1, PAXBP1-AS1, PBX3, PC, PCDHGC5, PCID2, PCM1, PCNX3, PCSK6, PDAP1, PDE10A, PDE2A, PDE3A, PDE3B, PDE4B, PDE8A, PDE8B, PDHX, PDLIM1, PDRG1,
PDZD7, PDZD8, PELI2, PENK, PER2, PERM1, PET117, PEX11B, PFAS, PFN2, PFN4, PGAM2, PGPEP1, PGS1, PHF20, PHF21B, PHLDA2, PHOSPHO1, PHTF2, PI4KB, PIAS4, PIGZ, PIK3R1, PIP5K1B, PKD2,
PKDREJ, PKHD1L1, PKMYT1, PKNOX1, PLA2G4F, PLAAT3, PLCD1, PLCE1, PLCXD1, PLD1, PLD5, PLD6, PLEK2, PLEKHG6, PLEKHH1, PLOD3, PLPP4, PLPPR2, PLXNB1, PNLDC1, PNMA2, PNMA8A, PNPLA6, PNPO, PODXL,
POFUT4, POGLUT3, POLG, POLL, POLR1G, POM121L12, POPDC1, POR, POTED, POTEG, POU2AF1, PPARG, PPARGC1B, PPCS, PPDPF, PPFIA3, PPIA, PPIC, PPIL2, PPM1D, PPM1F, PPM1L, PPP1R13L, PPP1R15B, PPP1R3B,
PPP1R9B, PPP2R3B, PPP2R5E, PRAMEF2, PRCD, PRDM11, PRDM6, PRDM9, PRDX2, PRDX6, PRECSIT, PRELID3B, PREX1, PRKAG2, PRKD1, PROCA1, PROSER1, PROSER3, PRPH, PRPSAP1, PRR15L, PRR18, PRR23A, PRR23B, PRR23C,
PRR9, PRRT1, PRRT2, PRSS33, PRSS38, PRSS42P, PRXL2A, PSAP, PSMA1, PSMD5, PSME3IP1, PSTPIP1, PTGDS, PTGES2, PTGR1, PTH1R, PTH2R, PTP4A2, PTPMT1, PTPRE, PTPRG, PTPRM, PTPRN2, PTPRS, PURA,
PURB, PUS1, PXYLP1, PYGO2, QKI, QRICH2, RAB15, RAB1A, RAB27A, RAB34, RAB40B, RAB5B, RAB5IF, RAB6A, RAB6B, RAD51D, RAD9B, RAE1, RAET1G, RAI1, RALA, RALBP1, RAPGEF3, RAPSN, RASGEF1A,
RASGEF1B, RASL11B, RASL12, RBBP4, RBM12, RBM14, RBM14-RBM4, RBM17, RBM20, RBM24, RBM45, RBMXL2, RBP7, RDH13, REEP3, REST, REV3L, REXO1, RGS14, RGS17, RGS7, RGS9BP, RHBDL1, RHEB, RHEX,
RHNO1, RHOB, RHOBTB1, RIBC2, RIF1, RIMBP2, RIN3, RIPOR1, RMI1, RNF103, RNF130, RNF152, RNF157, RNF217-AS1, RNF4, RNMT, ROCK1P1, ROM1, RPA2, RPL19P12, RPL26L1, RPL29, RPS14, RPS6KA5, RRAGC,
RRAGD, RREB1, RRM2B, RRP1B, RRS1, RSKR, RSPRY1, RTKN, RTL6, RUNDC1, RUNX3, RXRA, S100A4, S100PBP, SACK1E, SAMD12, SAMD4A, SAMD5, SBF1P1, SCAF1, SCAP, SCARNA2, SCMH1, SCN4A, SCNN1D,
SCUBE2, SDCBP2, SEMA5B, SENP5, SEPTIN11, SEPTIN7, SEPTIN7P9, SERAC1, SERF2, SERINC4, SERINC5, SERP2, SERPINA9, SERPINB1, SETD1A, SETD5, SFMBT1, SFRP4, SFSWAP, SFT2D2, SFTA3, SFXN2, SFXN3, SFXN4, SGMS1,
SGMS2, SGPP1, SGPP2, SH3PXD2A, SH3RF3, SH3YL1, SHANK3, SHE, SHFL, SHISA4, SHISA5, SHISAL2A, SIAH2, SIDT2, SIGIRR, SIGLEC1, SIRT1, SIX2, SIX6, SLC10A1, SLC10A4, SLC10A7, SLC12A2, SLC16A6, SLC17A9,
SLC22A23, SLC22A3, SLC22A31, SLC24A3, SLC25A2, SLC25A27, SLC25A51P1, SLC27A5, SLC28A3, SLC2A13, SLC30A1, SLC30A10, SLC30A3, SLC30A4, SLC30A7, SLC33A1, SLC35A5, SLC35D3, SLC35E4, SLC35F1, SLC35F6, SLC35G5, SLC38A2, SLC47A1, SLC4A11,
SLC5A6, SLC6A20, SLC6A3, SLC7A14, SLC7A6, SLCO2A1, SLIT2, SLMO2-ATP5E, SMAD5, SMARCD3, SMC1B, SMIM43, SMO, SMOC2, SNHG12, SNHG29, SNORA11B, SNORA17B, SNORA52, SNORA59A, SNORA59B, SNORD110, SNORD49B, SNORD62A, SNORD62B,
SNX22, SNX30, SNX4, SNX5, SNX9, SOCS7, SOHLH2, SORCS1, SOX1, SOX21, SP5, SPACA1, SPATA2, SPATA33, SPATC1, SPCS1, SPECC1L, SPEN-AS1, SPESP1, SPHK1, SPINDOC, SPOUT1, SPRED3, SPRY3, SRCIN1,
SRD5A1, SRD5A2, SRL, SRSF1, SRSF2, SSBP2, SSTR2, SSTR3, SSTR4, ST20, ST6GALNAC6, ST8SIA2, STK32C, STOM, STOX1, STRBP, STX2, STX3, SUN2, SUSD4, SV2B, SV2C, SVIL, SYDE2, SYN3,
SYNCRIP, SYNDIG1, SYNE4, SYNJ1, SYT8, SYT9, TACO1, TACR1, TADA2A, TADA3, TAF5L, TALDO1, TAPBPL, TASOR, TCF12, TCF15, TCP11, TDRD10, TDRD12, TDRP, TECPR1, TEKT4P2, TENT5C, TF, TFAP2E,
TGFA, TGM6, TICAM1, TIGD1, TIMCC, TJP1, TLR1, TLR2, TM6SF2, TMCO4, TMED1, TMED2, TMED4, TMEFF2, TMEM107, TMEM108, TMEM130, TMEM131L, TMEM132D, TMEM145, TMEM163, TMEM176B, TMEM205, TMEM218, TMEM221,
TMEM222, TMEM229B, TMEM234, TMEM37, TMEM60, TMEM74B, TMEM86B, TMEM98, TMTC2, TNK2, TNKS, TNKS2, TOLLIP, TOMM20L, TOMM6, TP53INP2, TRA2B, TRAK2, TRAPPC8, TREX1, TRH, TRHDE, TRIB2, TRIM13, TRIM33,
TRIM71, TRIP13, TRMU, TRNT1, TSLIG1, TSPAN14, TSSK1B, TTC17, TTC41P, TTLL11, TTLL3, TTYH1, TUBB2B, TXNDC11, TXNL4A, UBASH3B, UBTD1, UCHL5, UCP3, UGGT2, UGP2, ULBP1, UNC5D, UQCC3, UQCR10,
URB2, URI1, USP10, USP20, USP32, USP36, USP38, USP48, VAMP7, VASH1, VDAC2, VEGFA, VENTX, VEZT, VGF, VMO1, VOPP1, VPS13A, VPS26B, VPS29, VPS37D, VPS4B, VWA5B1, VWCE, WDFY3,
WDR20, WDR27, WDR5, WDR77, WDR82, WDR83, WEE1, WFIKKN1, WNK1, WNT10B, WNT2, WNT7A, WNT9A, WWTR1-AS1, XPO4, XRCC5, XTBD1, XYLT1, YAF2, YARS1, YARS2, YIF1B, YJU2B, YPEL3, YWHAB,
YY1AP1, ZBED5, ZBTB34, ZBTB49, ZC3H18, ZC3HAV1, ZC3HAV1L, ZCCHC2, ZDHHC14, ZDHHC8, ZFAND2A, ZFAND5, ZFP36L2, ZFP64, ZFPM2, ZFR2, ZFYVE27, ZFYVE28, ZG16, ZG16B, ZGLP1, ZHX1-C8orf76, ZIC2, ZMAT5, ZMYM5,
ZMYND12, ZMYND15, ZNF174, ZNF208, ZNF248, ZNF267, ZNF277, ZNF296, ZNF300P1, ZNF318, ZNF324, ZNF326, ZNF346, ZNF354A, ZNF454, ZNF470, ZNF485, ZNF490, ZNF497, ZNF514, ZNF518B, ZNF560, ZNF568, ZNF572, ZNF613,
ZNF639, ZNF683, ZNF69, ZNF70, ZNF717, ZNF729, ZNF735, ZNF740, ZNF777, ZNF786, ZNF791, ZNF800, ZNF829, ZNF890P, ZNHIT1, ZNHIT2, ZP3, ZPBP2, ZZEF1
